GO term: regulation of postsynapse organization
Species: Macaca mulatta
Database: Gene Ontology annotations
Description: Any process that modulates the physical form of a postsynapse.
Identifier: GO:0099175
Synonyms: regulation of postsynapse organisation; regulation of postsynapse structure
Parent terms: is a regulation of synapse organization
Regulates: regulates postsynapse organization
Child terms with annotated genes: regulation of dendritic spine morphogenesis (23); regulation of postsynapse assembly (27); regulation of dendritic spine maintenance (4); regulation of postsynaptic density organization (13)
Aspect: biological process
Evidence codes: IBA biological aspect of ancestor; IEA electronic annotation

Genes annotated directly (4):
- ABHD17A (abhydrolase domain containing 17A, depalmitoylase): involved in, IBA
- ABHD17B (abhydrolase domain containing 17B, depalmitoylase): involved in, IBA
- ARHGAP22 (Rho GTPase activating protein 22): involved in, IBA; IEA
- TANC1 (tetratricopeptide repeat, ankyrin repeat and coiled-coil containing 1): involved in, IBA

Genes annotated directly: involved in, IEA (20):
ADAM10, AKT1, CDC42, CDKL5, DACT1, DVL1, EPHA7, GRID1, IL1RAPL1, LRFN2, NRP2, PAFAH1B1, PLPPR4, PSEN1, RPS6KA5, SEMA3F, VPS35, WASL, WNT5A, WNT7A

Further genes annotated to more specific terms (62):
- IQSEC2 (IQ motif and Sec7 domain ArfGEF 2)
- RELN (reelin)
- SIPA1L1 (signal induced proliferation associated 1 like 1)
- NEURL1 (neuralized E3 ubiquitin protein ligase 1)
- DCX (doublecortin)
- EFNA1 (ephrin A1)
- ASIC1 (acid sensing ion channel subunit 1)
- HTR4 (5-hydroxytryptamine receptor 4)
- GRID2 (glutamate ionotropic receptor delta type subunit 2)
- CDH2 (cadherin 2)
- LRP4 (LDL receptor related protein 4)
- LRRC4B (leucine rich repeat containing 4B)
- SEMA4C (semaphorin 4C)
- ARHGAP33 (Rho GTPase activating protein 33)
- MARK1 (microtubule affinity regulating kinase 1)
- CDK5R1 (cyclin dependent kinase 5 regulatory subunit 1)
- ARHGAP44 (Rho GTPase activating protein 44)
- S1PR2 (sphingosine-1-phosphate receptor 2)
- DBN1 (drebrin 1)
- CAPRIN2 (caprin family member 2)
- PRICKLE2 (prickle planar cell polarity protein 2)
- PRNP (prion protein)
- LRRK2 (leucine rich repeat kinase 2)
- CARMIL3 (capping protein regulator and myosin 1 linker 3)
- CAPRIN1 (cell cycle associated protein 1)
- IL1RAP (interleukin 1 receptor accessory protein)
- FYN (FYN proto-oncogene, Src family tyrosine kinase)
- PPFIA2 (PTPRF interacting protein alpha 2)
- NGEF (neuronal guanine nucleotide exchange factor)
- CDK5 (cyclin dependent kinase 5)
- LZTS3 (leucine zipper tumor suppressor family member 3)
- SRCIN1 (SRC kinase signaling inhibitor 1)
- RTN4R (reticulon 4 receptor)
- TANC2 (tetratricopeptide repeat, ankyrin repeat and coiled-coil containing 2)
- CRMP1 (collapsin response mediator protein 1)
- CASKIN1 (CASK interacting protein 1)
- MAP1B (microtubule associated protein 1B)
- GPRASP3 (G protein-coupled receptor associated sorting protein family member 3)
- RTN4 (reticulon 4)
- PTPRS (protein tyrosine phosphatase receptor type S)
- CYFIP2 (cytoplasmic FMR1 interacting protein 2)
- PRICKLE1 (prickle planar cell polarity protein 1)
- RAC1 (Rac family small GTPase 1)
- SHANK3 (SH3 and multiple ankyrin repeat domains 3)
- RAC3 (Rac family small GTPase 3)
- CUX2 (cut like homeobox 2)
- RHOG (ras homolog family member G)
- DOCK10 (dedicator of cytokinesis 10)
- ZDHHC8 (zinc finger DHHC-type palmitoyltransferase 8)
- INS (insulin)
- CBLN1 (cerebellin 1 precursor)
- PTK2B (protein tyrosine kinase 2 beta)
- NAE1 (NEDD8 activating enzyme E1 subunit 1)
- LRFN4 (leucine rich repeat and fibronectin type III domain containing 4)
- UBE3B (ubiquitin protein ligase E3B)
- PPP1R9B (protein phosphatase 1 regulatory subunit 9B)
- CPEB3 (cytoplasmic polyadenylation element binding protein 3)
- EPHA4 (EPH receptor A4)
- NECTIN3 (nectin cell adhesion molecule 3)
- ARHGEF15 (Rho guanine nucleotide exchange factor 15)
- NLGN1 (neuroligin 1)
- ARHGAP32 (Rho GTPase activating protein 32)
